Organism: Mus musculus
Source: Gene Ontology annotations
Aspect: molecular function
Evidence codes: EXP inferred from experiment; IBA biological aspect of ancestor; IDA direct assay; IEA electronic annotation; IMP mutant phenotype; ISO sequence orthology; ISS sequence or structural similarity

Genes annotated directly (11):
- Fig4 (FIG4 phosphoinositide 5-phosphatase): enables, IEA; ISS; ISO
- Inpp5b (inositol polyphosphate-5-phosphatase B): enables, IDA PMID:9525932; IEA; IBA; ISO
- Inpp5d (inositol polyphosphate-5-phosphatase D): enables, EXP PMID:9367159; IEA; ISO
- Inpp5e (inositol polyphosphate-5-phosphatase E): enables, IDA PMID:10806194; IEA; ISS; IBA; 1 more
- Inpp5j (inositol polyphosphate 5-phosphatase J): enables, IEA; IBA
- Inpp5k (inositol polyphosphate 5-phosphatase K): enables, IEA; ISS; IBA; ISO
- Ocrl (OCRL, inositol polyphosphate-5-phosphatase): enables, IDA PMID:9593760; IEA; ISS; IBA; 1 more
- Plcd1 (phospholipase C, delta 1): enables, ISO
- Ptprq (protein tyrosine phosphatase receptor type Q): enables, IEA
- Synj1 (synaptojanin 1): enables, IMP PMID:18591654; IEA; ISS; ISS (has input 1D-myo-inositol 1,4,5-trisphosphate(6-); has input 1,2-dioctanoyl-sn-glycero-3-phospho-(1D-myo-inositol-3,4,5-trisphosphate)(7-); has input 1-phosphatidyl-1D-myo-inositol 4,5-bisphosphate(5-); has input 1,2-dioctanoyl-sn-glycero-3-phospho-(1D-myo-inositol-4,5-bisphosphate)(5-); has input 1,2-dioctanoyl-sn-glycero-3-phospho-(1'D-myo-inositol-5'-phosphate)(3-)); 4 more
- Synj2 (synaptojanin 2): enables, IDA PMID:9442075; IEA; IBA; ISO

GO term: phosphatidylinositol-4,5-bisphosphate 5-phosphatase activity
Catalysis of the reaction: 1-phosphatidyl-1D-myo-inositol 4,5-bisphosphate + H2O = 1-phosphatidyl-1D-myo-inositol 4-phosphate + phosphate.
Identifier: GO:0004439
Synonyms: PI(4,5)P2 5-phosphatase activity
Parent terms: is a phosphatidylinositol phosphate 5-phosphatase activity; is a phosphatidylinositol-4,5-bisphosphate phosphatase activity
